# carbon-sulfur lyase activity

Organism: Xenopus tropicalis
Source: Gene Ontology annotations
Aspect: molecular function
Evidence codes: IEA electronic annotation

Catalysis of the elimination of hydrogen sulfide or substituted H2S.

Genes annotated directly (1):
- cenpv (centromere protein V): enables, IEA

Further genes annotated to more specific terms (13):
kyat3, cth, alox5ap, ltc4s.2, XB5796436, mgst2, hccs, LOC100127860, mgst3, scly, kyat1, glo1, ltc4s

Identifier: GO:0016846
Synonyms: carbon-sulphur lyase activity
Parent terms: is a lyase activity
Child terms with annotated genes: cystathionine gamma-lyase activity (1); holocytochrome-c synthase activity (1); lactoylglutathione lyase activity (1); leukotriene-C4 synthase activity (7); selenocysteine lyase activity (1); cysteine-S-conjugate beta-lyase activity (2); homocysteine desulfhydrase activity (1)
